Transcription factor: GLI2 (GLI family zinc finger 2)
Species: Homo sapiens
Database: ChEA3 tissue library, endocrine glands
Content: genes co-expressed with the factor in samples of this tissue

Co-expressed genes (300):
RAC1P4, RPL22P19, PGPEP1L, ANXA2P2, DUX4L28, GSTA11P, RWDD4P2, PSMB11, MUC12, RP11-599J14.2, MAP3K7CL, HNRNPA1P32, HMGN1P10, RP11-562I5.2, RP5-1065J22.2, MRPL42P4, PSMD12P1, AC006483.5, PRDM13, FAM197Y6, RP11-24C14.1, DUX4L29, PHB1P21, LSM3P4, CYCSP11,
C1QBPP1, RPS16P8, RP3-378P9.2, RPL7AP23, OR5B1P, RP1-232L24.4, RPL23P4, RP11-402G3.4, RP4-580O19.2, RPS20P32, THUMPD3P1, HMGN1P11, RP11-485M7.1, CTD-2060C23.1, RP11-51L5.3, BTF3P10, RP11-33E24.3, TUBAP4, MRPS21P1, TRIM51HP, RP11-185N2.1, RP11-112N19.1, MTCO1P1, RP11-397G5.2, RPS15AP9,
HNRNPA1P72, RP4-738P11.3, RP11-156F23.2, RP11-237P21.1, CCT6P4, RP11-30K9.7, WBP11P1, RP11-539G18.1, RP11-438N5.2, HNRNPA1P11, TGIF1P1, AC068657.2, RP11-579O24.1, FBLL1, AC098828.3, CTD-2312P21.1, DYNC1I2P1, RP11-45P22.2, CCDC54, PRKAG3, RP11-487I5.4, RPS15AP24, HNRNPA1P37, HNRNPCL1, GAS2L1P2,
CTC-273B12.7, RP11-719K4.3, CELA3A, RBM17P4, RP11-77O7.1, OR7A5, RP4-595K12.1, SETP7, YWHAEP1, ABT1P1, RP1-303A1.1, RP11-365O16.5, UTS2, AC067945.3, RP13-824C8.2, AC096775.2, RPSAP43, HNRNPA1P20, RP4-673D20.6, CTAGE10P, MTND2P5, RP11-452K20.1, ZNF511-PRAP1, TTC9B, RP11-19G24.1,
HNRNPA1P36, CDK15, RP4-728D4.3, RP11-317B17.3, DUX4L9, ABCD1P2, RP11-77K12.7, CTB-47B8.5, AP000568.2, TUBB4BP7, ZNF781, HNRNPH1P3, RP11-90H3.2, RPL9P5, RPL21P132, RP11-377D9.1, RP5-875O13.7, RPSAP1, AFG1L, RP3-486D24.1, EIF4A1P1, RP11-690G19.4, PRCD, HSP90B2P, RPL7AP33,
TUBB8P5, MUCL3, HAUS7, RP1-308E4.1, SERBP1P1, RP3-425P12.4, ARPC3P5, CTD-3066C23.1, ATP5PBP6, CFAP90, NPM1P50, MYT1, RPS26P4, NLRP9, FGFBP3, GNG10, NHLRC4, GMPSP1, HNRNPCP10, CTAGE1, GPR75-ASB3, HNRNPA1P43, JMJD7, RPL7AP7, RP11-558O12.1,
RPS26P34, MYL3, RPL7P59, RPS4XP21, ATP5PBP7, HNRNPA1P30, TENM2, TCEANC, AC087163.2, GYG1P1, MTCO2P22, RPL21P11, DYNLL1P3, RPS7P6, CTAGE16P, RP11-288G3.4, RP4-597J3.1, RP11-421N8.1, LDLRAD1, RP11-200A13.2, CTD-2651B20.2, SLC52A3, EEF1A1P26, ZNF449, RP11-301G21.1,
H2BC16P, GNG13, RPL21P107, CICP12, CLDN22, TPT1P1, RP11-1085N6.1, RP11-730A19.7, PSTK, RP11-641C17.2, KLF2P2, RGSL1, HNRNPA1P50, AC002543.2, RP11-1046B16.1, RPL21P120, ANXA2P1, BTF3P8, MTCYBP7, SPINK13, RP11-481E4.1, HMGB1P20, RPL21P17, HNRNPCP3, RP11-109L13.1,
DOLPP1, GIN1, SLC10A7, RPL21P127, CYP51A1P2, WDR4, RP11-179H18.5, RP3-340B19.2, EIF2S2P5, RP11-252I14.1, HNRNPA3P8, RPL21P50, RPL5P15, DRC5, GOT2P2, TGM5, PSMD4P1, BOLA1, RPS4XP3, NECAB2, RP13-15M17.1, RPS12P21, AC005522.6, RPL5P25, HNRNPA1P69,
RP11-465N4.2, ANP32AP1, PROX2, IL9R, RWDD4P1, RP11-91A18.1, RP4-539M6.19, C6orf136, RPL23AP75, VIL1, RP11-147I3.1, RP11-329J18.4, RP11-43D4.2, RPL5P18, HSPD1P9, AC105339.1, RP4-641G12.4, HAPLN4, VWC2, RP11-62H7.3, AC024937.4, CYP2U1, RPL7P11, FAM178B, RP4-682E18.1,
SH3BGR, CTC-470C15.1, EEF1A1P2, RPL4P4, RPS26P8, AFF2, SNRNP25, AP1AR, RPL9P28, RP11-613C6.4, RPL34P33, KB-1396H2.2, EIF2S2P3, TSFM, RP11-553P9.1, FKBP1B, C17orf58, RP13-512J5.1, LGALS4, STMN1P1, FUOM, FAM133DP, ZG16, TMEM14C, AC093142.2,
NPM1P46, TMEM210, GRIA1, RP11-534L20.4, SLIRP, CCDC39, ATP5MFP3, RP11-366L18.1, MTCO1P48, PSMA3, HNRNPA1P13, MRPS27, TATDN2P2, LSM3P3, ZNF771, SMIM22, PAFAH2, PREB, RPL12P11, EIF3EP1, CTD-3193K9.1, ZSCAN9, C5orf22, ALPG, RP11-438P9.2
